Organism: Homo sapiens
Source: Probes & Drugs

Targets (4):
- RORC (RAR related orphan receptor C): biochemical pActivity 5.75
- AMPC: biochemical pActivity 5.25
- PDLIM7 (PDZ and LIM domain 7): cellular pActivity 5.24
- KMT2A (lysine methyltransferase 2A): biochemical pActivity 4.45

Compound: WAY-337533
